Organism: Mus musculus
Source: MSigDB 2026.2.Mm, Mammalian Phenotype Ontology

Members (9):
- Slc25a12 (solute carrier family 25 (mitochondrial carrier, Aralar), member 12)
- Chrm5 (cholinergic receptor, muscarinic 5)
- Oprk1 (opioid receptor, kappa 1)
- Drg2 (developmentally regulated GTP binding protein 2)
- Cbarp (calcium channel, voltage-dependent, beta subunit associated regulatory protein)
- Slc6a3 (solute carrier family 6 (neurotransmitter transporter, dopamine), member 3)
- Chrna4 (cholinergic receptor, nicotinic, alpha polypeptide 4)
- Ap3d1 (adaptor-related protein complex 3, delta 1 subunit)
- Lrrk2 (leucine-rich repeat kinase 2)

Set: MP_ABNORMAL_SYNAPTIC_DOPAMINE_RELEASE
aberrant secretion across synapses of the catecholamine neurotransmitter and neurohormone, derived from tyrosine and the precursor to norepinephrine and epinephrine; functions as a neurotransmitter in the brain and as a hormone to inhibit the release of prolactin from the anterior lobe of the pituitary
Exact source: MP:0010149
